Organism: Homo sapiens
Source: ChEA3 tissue library, lymphatic
Content: genes co-expressed with the factor in samples of this tissue

Co-expressed genes (300):
YJU2B, CDK10, AP5Z1, CAPN15, FASTK, D2HGDH, TAF1C, ARRDC1, RHOT2, ADCK5, SPG7, TELO2, INTS11, DPP7, PNKP, ZFTRAF1, ARFGAP1, KLHL17, DUS3L, LMF1, TMEM175, ATG4B, LRRC14, DPH7, PILRB,
TNFRSF14, TRMT2A, TRMT1, VPS9D1, ZNF513, ANAPC2, DUS1L, HDAC10, FCSK, PCED1A, PRR22, ATAD3B, NOXA1, CPSF1, CENPT, TCIRG1, NUBP2, KIFC2, LMF2, FBXL6, GLI4, FAAP100, MIGA2, RAB40C, APBB3,
ZNF276, COG4, ABCB8, FBXW5, MTG1, POLRMT, FO538757.1, TUBGCP6, ZNF598, GTPBP3, ZNF692, SPOUT1, ZFYVE27, TAFAZZIN, WASH2P, LRSAM1, RASSF7, NPEPL1, RTEL1, ULK3, PIGQ, STX10, EME2, TCF25, LRRC45,
IDUA, RFNG, MSTO1, WASH7P, AMDHD2, CDK5RAP3, ENTPD6, PARP10, ZBTB48, ARFRP1, MAN2C1, MTHFSD, SCRN2, RNF126, PEX6, GAK, MZF1, ENGASE, HEXD, FHIP2B, ANKS3, LZTR1, PPIL2, QTRT1, TUBGCP2,
KYAT1, EXOC3, VPS16, MAPK8IP3, CIAO3, TMEM259, KAT2A, DXO, TYK2, SPSB3, TBL3, MUM1, TMEM86B, HGS, ZNF524, CTU2, HAGHL, COQ8B, LLGL2, SELENOO, HDAC6, SIRT7, CSNK1G2, WASH6P, DHX34,
TMUB1, EDC4, METTL26, TRMU, CAPN10, ZNHIT2, CTBP1, SARS2, UCN, TRABD, KCTD13, BRF1, MAP3K10, MOGS, TP53I13, CYBA, WFIKKN1, SNRNP70, SLC38A10, CC2D1B, CCDC78, PDCD6, NPIPA1, PHKG2, CCS,
SLC35H1, MIB2, CALML6, MAN1B1, ATP13A1, CHKB, MICAL1, VARS2, DCAF15, SCNN1D, STK11, FAM156B, FPGS, DHX30, NOC4L, CC2D1A, CCNL2, TRAPPC14, CAPS, GPS1, IKBKG, INO80E, IGSF8, RP11-231C14.4, RNF31,
FBXL15, ACAA1, MYL5, B3GAT3, NME3, POMT1, DRG2, DDX56, DVL1, NISCH, IGHMBP2, MAP2K2, UCKL1, RANBP3, LRWD1, ARHGAP4, MVD, LMNTD2, ASPSCR1, RUSF1, EML3, CROCC, NADSYN1, RABGGTA, ZGLP1,
CLCN7, MICALL2, ABCA7, TEPSIN, PAGR1, HIP1R, PIDD1, RER1, GSDMD, ANTKMT, ACADVL, ABHD16B, ENTR1, PRMT7, TMEM222, NDUFV1, TRIM11, AP000347.4, SIRT3, WDR6, RP11-274B21.3, TBC1D10C, SHARPIN, MCRIP2, ESRRA,
NAGPA, NCLN, GIGYF1, CTNS, FAHD2CP, SHFL, FBXL8, ZBTB7B, WASHC1, FLYWCH1, PSMG3, DGKQ, MRPL55, COMTD1, CHTF18, PITPNM1, AKAP8L, SYMPK, STK11IP, TMCO4, NSUN5P2, NAXD, MCM3AP, TAF6L, DNAJC4,
TSNARE1, MROH1, SCAP, BTBD2, TSC2, AFG3L1P, SGSM2, PELP1, TSSC4, FLAD1, RBM10, NAPRT, LRP5L, DGAT1, TMEM129, LTB4R, PMPCA, ESS2, UBA7, MRPL38, WASH3P, TIMM44, CTDSP1, MMS19, PAXX,
SLC25A39, PLA2G4B, UPK3BL1, PEX16, FAM3A, CABIN1, RNF123, B4GALT7, GMEB2, MIER2, USP20, TPRN, REX1BD, SLC25A1, ARFGAP2, INTS1, TYSND1, KLHDC4, RGS14, KB-226F1.4, FCHO1, POLL, ALDH16A1, ANKRD24, PHRF1

Transcription factor: E4F1 (E4F transcription factor 1)
